Transcription factor: HOXB5 (homeobox B5)
Species: Homo sapiens
Database: ChEA3 tissue library, circulatory
Content: genes co-expressed with the factor in samples of this tissue

Co-expressed genes (300):
HOXB6, HOXB8, ZNF444, SLC4A11, ANKRD13B, TEPSIN, GGT1, FAM3D, HOXB3, SLC43A2, TSPEAR, TNFRSF25, SLC16A13, MGAT5B, DUX4L50, BRICD5, RP11-34P13.16, CCDC188, SLC26A11, GNB3, PLPPR3, CDK2AP2P2, ZGLP1, GPAA1P1, TBC1D3D,
SPACDR, SAXO4, CTD-2135J3.4, PCSK4, SCNN1D, MMP25, SLC9A5, DUSP8P5, F8A2, COL27A1, CEL, NYAP1, ABCG4, RP11-302M6.4, SGSH, RP11-34P13.15, CBARP, CMTM1, HSD17B1P1, RP11-100G15.7, RP13-104F24.3, CTXN1, APLN, RHPN1, AC129492.1,
KAT2A, CLEC4GP1, TBC1D3, C19orf81, AC018755.16, LRRC20, SAMD10, HPCAL1, OSBPL7, RP11-599B13.6, TRIM46, TACSTD2, FBXW9, PIGQ, PHOSPHO1, GRN, HCFC1R1, TCF15, FAM171A2, TMUB2, FAM167B, ZDHHC8, LMTK3, RGS11, RP11-290H9.2,
RP11-274B21.3, CHAD, LOC440461, CCDC159, HOXB4, C11orf91, ALOX12, ACSF2, SULF2, KIF28P, SAP25, MYPOP, INPP5E, ACBD4, RP11-793H13.10, SLC25A42, FOXA1, HBQ1, RP11-178C3.8, HES7, TRPV4, LRFN3, CTA-963H5.5, SH2B1, ENGASE,
RNF208, SLC25A35, ADGRG1, EFNA4, TSC22D4, ZNF775, OR10AC1, CCDC154, PLEKHM1, MADCAM1, CERS1, EPOR, AC004837.3, INCA1, CLDN15, HID1, ATP6V0A4, MIR1199, TMEM240, TUT1, GDPD3, PIAS4, ZNF524, B3GNT8, MINK1,
TRIM74, TRBJ2-7, TSNAXIP1, DTX2P1, PLXND1, BORCS6, RP11-565P22.6, URAHP, CLMB, PRRT3, SLC45A1, FOXK2, TMEM94, KRTAP5-2, RP4-669L17.8, LRRC75B, GGA3, TH, SEMA4G, C17orf67, LTB4R2, SYCE1L, SAMD14, TOR4A, SH3RF3,
SH3GL1P3, HDAC10, HSD17B14, KLHDC9, MED25, IMPDH1P10, IGSF23, GNRHR2P1, TMEM175, LCN6, TPBGL, KRT19, CYSRT1, ZDHHC1, RP11-274B21.4, HEXD, COL4A6, ZNF579, SPHK2, VPS9D1, BICRA, AK1, DNASE1L2, FRS3, HSD17B1,
GAA, NRGN, ZNF692, FOXO6, FAM131C, SPATA20, NLGN2, EXD3, TMX2-CTNND1, LRRC3, ENG, GPR173, MICALL2, TMEM184B, TNFRSF6B, BAX, RSAD1, SIN3B, IQSEC3P1, LRCH4, MEF2B, TMEM150A, NPIPB11, SOX15, PPP1R35,
PCGF2, HOXB7, ZNF341, NPDC1, AC112497.1, SEMA6B, REXO1, RP11-460N20.3, CHST14, ARMC7, TMEM143, TMEM74B, SUMO2P17, DNAAF19, PVRIG2P, CARD9, RGS19, GPAA1P2, SNORC, HCG4P3, ZBTB45, ATP6AP1, GRIN3B, RANBP3, CCDC183,
ZNF710, FBXO46, VPS37D, KIFC2, HOXA1, HSPA12B, SLC33A2, CCDC106, LIMD2, UCN, CNP, CACNB3, MAP2K7, ANKRD23, HYAL3, SEMA3F, KIF12, ASIC3, NDOR1, ABI3, TMEM86B, PSMD4P1, PLXNB3, XKR8, TRBV30,
AGFG2, PRR29, ANO8, UNC13D, ZNF575, CFAP119, ADAMTS13, FBXL9P, STX16-NPEPL1, ORAI1, PGAP6, RP11-887P2.3, RAI1, CC2D1A, MCOLN1, TMCC2, LMTK1, TBKBP1, ADAT3, PIGZ, GDF1, FCHO1, VSIG2, TMEM259, ABCA7,
TAFAZZIN, RHBDF2, EFNA3, GIGYF1, PXN, PHC1P1, DNAJC30, RP11-632K20.6, IL32, RP11-228M15.1, DIPK2B, SH2D3C, RP11-203M5.6, TULP2, SIGIRR, SLC9A1, ASB16, CAMTA2, TCF3, DUX4L9, COL11A2, RP4-669P10.19, CFAP184, IDUA, HSD11B1L
